peptidyl-histidine methylation
Mus musculus, Gene Ontology annotations

The methylation of peptidyl-L-histidine to form peptidyl-L-1'-methyl-L-histidine (otherwise known as tau-methylhistidine, tele-methylhistidine) or peptidyl-L-3'-methyl-L-histidine (otherwise known as pi-methylhistidine, pros-methylhistidine).

Identifier: GO:0018021
Parent terms: is a protein methylation
Aspect: biological process
Evidence codes: ISO sequence orthology

Genes annotated directly (1):
- Setd3 (SET domain containing 3): involved in, ISO
